Organism: Homo sapiens
Source: miEAA, NPInter mature

microRNAs (12):
hsa-miR-2278 hsa-miR-24-2-5p hsa-miR-302f hsa-miR-3074-3p hsa-miR-361-3p hsa-miR-4288 hsa-miR-448 hsa-miR-622 hsa-miR-632 hsa-miR-654-3p hsa-miR-664a-3p hsa-miR-940

microRNA set: GAS2
